negative regulation of vascular associated smooth muscle cell apoptotic process (GO:1905460)
Homo sapiens, miEAA, GO Annotations mature

microRNAs (4):
- hsa-miR-21-5p
- hsa-miR-17-5p
- hsa-miR-138-5p
- hsa-miR-210-3p
